Gene set: SHP2 signaling
Species: Homo sapiens
Database: Harmonizome dataset PID Pathways
Link: http://public.ndexbio.org/#/network/85755aa4-6195-11e5-8ac5-06603eb7f303
Set type: pathway
Association: protein-pathway associations from curated pathways
Measurement: association by literature curation

Genes (53):
- JAK3 (Janus kinase 3)
- PAG1 (phosphoprotein membrane anchor with glycosphingolipid microdomains 1)
- IFNG (interferon gamma)
- NTF3 (neurotrophin 3)
- SOS1 (SOS Ras/Rac guanine nucleotide exchange factor 1)
- IL6R (interleukin 6 receptor)
- IL2RA (interleukin 2 receptor subunit alpha)
- MAP2K1 (mitogen-activated protein kinase kinase 1)
- IGF1R (insulin like growth factor 1 receptor)
- ANGPT1 (angiopoietin 1)
- IL2RG (interleukin 2 receptor subunit gamma)
- SDC2 (syndecan 2)
- GAB2 (GRB2 associated binding protein 2)
- RAF1 (Raf-1 proto-oncogene, serine/threonine kinase)
- MAP2K2 (mitogen-activated protein kinase kinase 2)
- NTRK2 (neurotrophic receptor tyrosine kinase 2)
- IFNGR1 (interferon gamma receptor 1)
- GNAI1 (G protein subunit alpha i1)
- JAK1 (Janus kinase 1)
- SHC1 (SHC adaptor protein 1)
- IRS1 (insulin receptor substrate 1)
- EGF (epidermal growth factor)
- IL2 (interleukin 2)
- FRS2 (fibroblast growth factor receptor substrate 2)
- TEK (TEK receptor tyrosine kinase)
- LMO4 (LIM domain only 4)
- PTPN11 (protein tyrosine phosphatase non-receptor type 11)
- RHOA (ras homolog family member A)
- AFDN (afadin, adherens junction formation factor)
- GRB2 (growth factor receptor bound protein 2)
- PRKACA (protein kinase cAMP-activated catalytic subunit alpha)
- IL2RB (interleukin 2 receptor subunit beta)
- FRS3 (fibroblast growth factor receptor substrate 3)
- NTF4 (neurotrophin 4)
- GNAI3 (G protein subunit alpha i3)
- KDR (kinase insert domain receptor)
- GAB1 (GRB2 associated binding protein 1)
- PIK3CA (phosphatidylinositol-4,5-bisphosphate 3-kinase catalytic subunit alpha)
- PDGFB (platelet derived growth factor subunit B)
- PIK3R1 (phosphoinositide-3-kinase regulatory subunit 1)
- ARHGAP35 (Rho GTPase activating protein 35)
- LCK (LCK proto-oncogene, Src family tyrosine kinase)
- PDGFRB (platelet derived growth factor receptor beta)
- NRAS (NRAS proto-oncogene, GTPase)
- NOS3 (nitric oxide synthase 3)
- HRAS (HRas proto-oncogene, GTPase)
- IL6ST (interleukin 6 cytokine family signal transducer)
- BDNF (brain derived neurotrophic factor)
- JAK2 (Janus kinase 2)
- EGFR (epidermal growth factor receptor)
- STAT1 (signal transducer and activator of transcription 1)
- IL6 (interleukin 6)
- NGF (nerve growth factor)
